Organism: Homo sapiens
Source: PANTHER Pathway, Enrichment Map gene sets

Genes (47):
- CASK (calcium/calmodulin dependent serine protein kinase)
- CCNE1 (cyclin E1)
- CCNE2 (cyclin E2)
- ELK1 (ETS transcription factor ELK1)
- GPR37 (G protein-coupled receptor 37)
- GPR37L1 (G protein-coupled receptor 37 like 1)
- MAPK1 (mitogen-activated protein kinase 1)
- MAPK10 (mitogen-activated protein kinase 10)
- MAPK12 (mitogen-activated protein kinase 12)
- MAPK14 (mitogen-activated protein kinase 14)
- MAPK15 (mitogen-activated protein kinase 15)
- MAPK3 (mitogen-activated protein kinase 3)
- MAPK7 (mitogen-activated protein kinase 7)
- MAPK8 (mitogen-activated protein kinase 8)
- MAPK9 (mitogen-activated protein kinase 9)
- NDUFV2 (NADH:ubiquinone oxidoreductase core subunit V2)
- PLD2 (phospholipase D2)
- PRKN (parkin RBR E3 ubiquitin protein ligase)
- PSMA1 (proteasome 20S subunit alpha 1)
- PSMA2 (proteasome 20S subunit alpha 2)
- PSMA3 (proteasome 20S subunit alpha 3)
- PSMA4 (proteasome 20S subunit alpha 4)
- PSMA5 (proteasome 20S subunit alpha 5)
- PSMA6 (proteasome 20S subunit alpha 6)
- PSMA7 (proteasome 20S subunit alpha 7)
- PSMA8 (proteasome 20S subunit alpha 8)
- PSMB1 (proteasome 20S subunit beta 1)
- PSMB10 (proteasome 20S subunit beta 10)
- PSMB3 (proteasome 20S subunit beta 3)
- PSMB7 (proteasome 20S subunit beta 7)
- SEPTIN1 (septin 1)
- SEPTIN2 (septin 2)
- SEPTIN4 (septin 4)
- SEPTIN5 (septin 5)
- SFN (stratifin)
- SLC6A3 (solute carrier family 6 member 3)
- SNCA (synuclein alpha)
- SNCAIP (synuclein alpha interacting protein)
- STX12 (syntaxin 12)
- STX7 (syntaxin 7)
- TH (tyrosine hydroxylase)
- YWHAB (tyrosine 3-monooxygenase/tryptophan 5-monooxygenase activation protein beta)
- YWHAE (tyrosine 3-monooxygenase/tryptophan 5-monooxygenase activation protein epsilon)
- YWHAG (tyrosine 3-monooxygenase/tryptophan 5-monooxygenase activation protein gamma)
- YWHAH (tyrosine 3-monooxygenase/tryptophan 5-monooxygenase activation protein eta)
- YWHAQ (tyrosine 3-monooxygenase/tryptophan 5-monooxygenase activation protein theta)
- YWHAZ (tyrosine 3-monooxygenase/tryptophan 5-monooxygenase activation protein zeta)

Pathway: Parkinson disease
Identifier: P00049
